Organism: Gallus gallus
Source: Gene Ontology annotations
Aspect: molecular function
Evidence codes: IBA biological aspect of ancestor; IEA electronic annotation

Genes annotated directly (2):
- CPOX: enables, IEA; IBA
- RSAD1 (radical S-adenosyl methionine domain containing 1): enables, IEA

GO term: coproporphyrinogen oxidase activity
Catalysis of the reaction: coproporphyrinogen III + 2 H+ + O2 = 2 CO2 + 2 H2O + protoporphyrinogen IX.
Identifier: GO:0004109
Synonyms: coprogen oxidase activity; coproporphyrinogen-III oxidase activity; coproporphyrinogenase activity
Parent terms: is a oxidoreductase activity, acting on the CH-CH group of donors, oxygen as acceptor
